# EEF1B2

Organism: Homo sapiens
Source: miEAA, miRTarBase mature

microRNAs (8):
hsa-miR-378a-3p, hsa-miR-548m, hsa-miR-548ai, hsa-miR-26a-5p, hsa-miR-548ag, hsa-miR-149-5p, hsa-miR-570-5p, hsa-miR-548ba
